Organism: Homo sapiens
Source: Enrichr library Enrichr Users Contributed Lists 2020
Set type: gene lists contributed by users
Resource: https://maayanlab.cloud/Enrichr

Genes (88):
AASDH, ACIN1, ADGRD1, ADK, APAF1, ATP10D, BAHCC1, BDKRB1, BTNL2, CARTPT, CCDC12, CCZ1, CCZ1B, CDH11, CDH8, CDON, CENPF, CLCA1, CLCA4, CNKSR3, COPRS, CTNNB1, CYP11A1, CYP4A11, CYP4A22,
DAZAP2, DBX2, DDR2, DNAH10, DPP6, EDAR, FLT3, FRMD5, GABRA5, GJA3, GPRIN2, GRIN2B, HERC3, HSPA9, HVCN1, IPCEF1, KCNH3, KCNK2, KIF26B, KRT74, LCP2, LDB2, LRRC8C, MAP1B, MAP2K3,
MIR365B, MIR9-2HG, MRPL36, MS4A6A, MS4A6E, NPY4R, NPY4R2, OPRM1, OR4F16, OR4F21, OR4F29, OR4F3, P2RY1, PCK1, PFKFB3, PPAT, PRKCA, RINL, RORA, RPUSD4, SALL1, SERPINB11, SERTM1, SGCZ, SLC38A4,
SOX6, TAC3, TCTN1, THBS1, TMEM108, TMEM233, TNXA, TNXB, TPO, TRABD2B, TUSC3, WT1, ZCCHC14

Set: cn134569
